negative regulation of mast cell apoptotic process
Rattus norvegicus, Gene Ontology annotations

Any process that stops, prevents, or reduces the frequency, rate, or extent of mast cell apoptotic process.

Identifier: GO:0033026
Synonyms: down regulation of mast cell apoptosis; down-regulation of mast cell apoptosis; downregulation of mast cell apoptosis
Parent terms: is a negative regulation of immune system process; is a regulation of mast cell apoptotic process; is a negative regulation of myeloid cell apoptotic process; is a negative regulation of leukocyte apoptotic process
Regulates: negatively regulates mast cell apoptotic process
Aspect: biological process
Evidence codes: ISO sequence orthology

Genes annotated directly: acts upstream of or within, ISO (4):
- Fcer1g (Fc epsilon receptor Ig)
- Il3 (interleukin 3)
- Kitlg (KIT ligand)
- Stat5a (signal transducer and activator of transcription 5A)
